Organism: Xenopus tropicalis
Source: Alliance of Genome Resources disease annotations
Evidence codes: IEA electronic annotation

Associated genes (38):
- agt (angiotensinogen): implicated via orthology, IEA based on Agt (Rno)
- anks6 (ankyrin repeat and sterile alpha motif domain containing 6): implicated via orthology, IEA based on Anks6 (Rno)
- atf1 (activating transcription factor 1): marker via orthology, IEA based on Atf1 (Rno)
- becn1 (beclin 1, autophagy related): marker via orthology, IEA based on Becn1 (Rno)
- bglap (bone gamma-carboxyglutamate protein): marker via orthology, IEA based on Bglap (Rno)
- c2 (complement C2): marker via orthology, IEA based on Cfb (Rno)
- c9 (complement C9): marker via orthology, IEA based on C9 (Rno)
- ctsb (cathepsin B): marker via orthology, IEA based on Ctsb (Rno)
- dll4 (delta-like 4): marker via orthology, IEA based on Dll4 (Rno)
- epas1 (endothelial PAS domain protein 1): marker via orthology, IEA based on Epas1 (Rno)
- ganab (glucosidase II alpha subunit): implicated via orthology, IEA based on GANAB (Hsa)
- gpbar1 (G protein-coupled bile acid receptor 1): marker via orthology, IEA based on Gpbar1 (Rno)
- hdac6 (histone deacetylase 6): implicated via orthology, IEA based on Hdac6 (Rno)
- hif1a (hypoxia inducible factor 1 subunit alpha): marker via orthology, IEA based on Hif1a (Rno)
- hsd17b12 (hydroxysteroid (17-beta) dehydrogenase 12): implicated via orthology, IEA based on IFA38 (Sce)
- hsd17b3 (hydroxysteroid (17-beta) dehydrogenase 3): implicated via orthology, IEA based on IFA38 (Sce)
- hsdl1 (hydroxysteroid dehydrogenase like 1): implicated via orthology, IEA based on IFA38 (Sce)
- ift172 (intraflagellar transport 172): implicated via orthology, IEA based on ift172 (Dre)
- kif3a (kinesin family member 3A): implicated via orthology, IEA based on Kif3a (Mmu)
- LOC100496172 (ervatamin-C): marker via orthology, IEA based on Ctsh (Rno)
- mtor (mechanistic target of rapamycin kinase): marker via orthology, IEA based on Mtor (Rno)
- myc (MYC proto-oncogene, bHLH transcription factor): marker via orthology, IEA based on Myc (Rno)
- nos3 (nitric oxide synthase 3): marker via orthology, IEA based on Nos3 (Rno)
- pkd1 (polycystin 1, transient receptor potential channel interacting): implicated via orthology, IEA based on Pkd1 (Rno)
- pkd2 (polycystin 2, transient receptor potential cation channel): implicated via orthology, IEA based on PKD2 (Hsa), pkd2 (Dre)
- pkhd1 (PKHD1 ciliary IPT domain containing fibrocystin/polyductin): implicated via orthology, IEA based on Pkhd1 (Rno)
- pla2g4a (phospholipase A2 group IVA): marker via orthology, IEA based on Pla2g4a (Rno)
- pparg (peroxisome proliferator activated receptor gamma): implicated via orthology, IEA based on Pparg (Rno)
- ptgs1 (prostaglandin-endoperoxide synthase 1): marker via orthology, IEA based on Ptgs1 (Rno)
- ptgs2 (prostaglandin-endoperoxide synthase 2): implicated via orthology, IEA based on Ptgs2 (Rno)
- ptma (prothymosin alpha): implicated via orthology, IEA based on Ptma (Mmu)
- sod1 (superoxide dismutase 1): marker via orthology, IEA based on Sod1 (Rno)
- stam (signal transducing adaptor molecule): implicated via orthology, IEA based on stam-1 (Cel)
- stam2 (signal transducing adaptor molecule 2): implicated via orthology, IEA based on stam-1 (Cel)
- tnc (tenascin C): marker via orthology, IEA based on Tnc (Rno)
- tulp3 (TUB like protein 3): implicated via orthology, IEA based on Tulp3 (Mmu)
- XB5863530 (estradiol 17-beta-dehydrogenase 12-B-like): implicated via orthology, IEA based on IFA38 (Sce)
- xylt2 (xylosyltransferase II): implicated via orthology, IEA based on Xylt2 (Mmu)

Further genes annotated to more specific terms (63):
- lats1 (large tumor suppressor kinase 1)
- edn1 (endothelin 1)
- nphp3 (nephronophthisis 3 (adolescent))
- LOC100492134 (complement C3)
- nek8 (NIMA-related kinase 8)
- mmp1 (matrix metallopeptidase 1)
- cc2d2a (coiled-coil and C2 domain containing 2A)
- eln1 (tropoelastin 1)
- cyp4b1 (cytochrome P450, family 4, subfamily B, polypeptide 1)
- akt1 (AKT serine/threonine kinase 1)
- cep290 (centrosomal protein 290)
- mks1 (Meckel syndrome, type 1)
- cyp4b1.5 (cytochrome P450 family 4 subfamily B member 1 gene 5)
- lrp5 (LDL receptor related protein 5)
- dnaaf1 (dynein axonemal assembly factor 1)
- LOC100497762 (complement C3)
- cd14 (CD14 molecule)
- tmem216 (transmembrane protein 216)
- slc4a2 (solute carrier family 4 (anion exchanger), member 2)
- cftr (cystic fibrosis transmembrane conductance regulator)
- pkd1l3 (polycystin 1 like 3, transient receptor potential channel interacting)
- LOC100491968 (complement C3)
- LOC108646250 (complement C3)
- alg9 (ALG9, alpha-1,2-mannosyltransferase)
- LOC101734099 (complement C3)
- itga8 (integrin subunit alpha 8)
- ift88 (intraflagellar transport 88)
- tmem107 (transmembrane protein 107)
- dnajb11 (DnaJ heat shock protein family (Hsp40) member B11)
- kif28 (kinesin-like protein 28)
- pkd2l1
- cyp4b1.2 (cytochrome P450 family 4 subfamily B member 1)
- cyp4b1.6 (cytochrome P450 family 4 subfamily B member 1 gene 6)
- sclt1 (sodium channel and clathrin linker 1)
- lrp2 (LDL receptor related protein 2)
- tsc1 (TSC complex subunit 1)
- fos (FBJ murine osteosarcoma viral oncogene homolog)
- ace (angiotensin I converting enzyme)
- pkd1l2 (polycystin 1 like 2 (gene/pseudogene))
- mmp9.2 (matrix metallopeptidase 9 gene 2)
- cdc25a (cell division cycle 25A)
- rpgrip1l (RPGRIP1-like)
- cdkn1a (cyclin-dependent kinase inhibitor 1A)
- flnc (filamin C)
- pik3ca (phosphatidylinositol-4,5-bisphosphate 3-kinase catalytic subunit alpha)
- tmem67 (transmembrane protein 67)
- bicc1 (BicC family RNA binding protein 1)
- c3 (complement C3)
- ift140 (intraflagellar transport 140)
- rps6kb1 (ribosomal protein S6 kinase B1)
- nek1 (NIMA-related kinase 1)
- stat6 (signal transducer and activator of transcription 6)
- alg5 (ALG5, dolichyl-phosphate beta-glucosyltransferase)
- LOC100492966 (A.superbus venom factor 1)
- pitx2 (paired like homeodomain 2)
- ptgds (prostaglandin D2 synthase)
- gfer (growth factor, augmenter of liver regeneration)
- cfb (complement factor B)
- aqp1 (aquaporin 1 (Colton blood group))
- dzip1l (DAZ interacting zinc finger protein 1-like)
- arl3 (ARF like GTPase 3)
- LOC100497914 (complement C3)
- panx1 (pannexin 1)

Disease: polycystic kidney disease
A cystic kidney disease that is characterized by the growth of fluid-filled cysts in the kidneys that reduces kidney function and may lead to kidney failure.
Identifier: DOID:0080322
Synonyms: polycystic kidney; polycystic kidney diseases; polycystic kidneys; polycystic renal disease; polycystic renal diseases
Parent terms: is a cystic kidney disease; is a Multiple Abnormalities
Child terms with annotated genes: Meckel syndrome 1 (1); Meckel syndrome 2 (1); Meckel syndrome 3 (1); Meckel syndrome 4 (1); Meckel syndrome 5 (1); Meckel syndrome 6 (1); Meckel syndrome 13 (1); autosomal recessive polycystic kidney disease (36); autosomal dominant polycystic kidney disease (37)
